Organism: Homo sapiens
Source: DrugCentral

Targets (7):
- ESR1 (estrogen receptor 1): agonist; mechanism of action; pKi 8.67; nuclear hormone receptor
- ESR2 (estrogen receptor 2): agonist; pKi 8.4; nuclear hormone receptor
- NR3C1 (nuclear receptor subfamily 3 group C member 1): pKi 4.748; nuclear hormone receptor
- OR51E2 (olfactory receptor family 51 subfamily E member 2): pEC50 4.28; gpcr
- SERPINA6 (serpin family A member 6): pKi 5; secreted
- SHBG (sex hormone binding globulin): pKd 6.63; secreted
- SLC6A4 (solute carrier family 6 member 4): pKi 5.26; transporter

Compound: estriol
